# endochitinase activity

Organism: Bos taurus
Source: Gene Ontology annotations
Aspect: molecular function
Evidence codes: IEA electronic annotation

Catalysis of the hydrolysis of nonterminal (1->4)-beta linkages of N-acetyl-D-glucosamine (GlcNAc) polymers of chitin and chitodextrins. Typically, endochitinases cleave randomly within the chitin chain.

Genes annotated directly (3):
- CTBS (chitobiase): enables, IEA
- CHIA (chitinase acidic): enables, IEA
- F1MVE6: enables, IEA

Identifier: GO:0008843
Synonyms: 1,4-beta-poly-N-acetylglucosaminidase; chitinase; chitodextrinase; poly-beta-glucosaminidase
Parent terms: is a chitinase activity
